Relations of Homo sapiens PLIN4 in curated interaction databases, through Pathway Commons

PLIN4 interacts with CASP8 (BioGRID) [PMID 21988832]; PPP1CA (IntAct) [PMID 25593058]; PRKD2 (BioGRID) [PMID 30652415]; SMC3 (BioGRID) [PMID 26344197].